GO term: regulation of synaptic vesicle transport
Species: Gallus gallus
Database: Gene Ontology annotations
Description: Any process that modulates the frequency, rate or extent of synaptic vesicle transport.
Identifier: GO:1902803
Parent terms: is a regulation of cellular process; is a regulation of transport
Regulates: regulates synaptic vesicle transport
Child terms with annotated genes: positive regulation of synaptic vesicle transport (1); regulation of anterograde synaptic vesicle transport (1)
Aspect: biological process
Evidence codes: IEA electronic annotation

Genes annotated directly (1):
- LRRK2 (leucine rich repeat kinase 2): involved in, IEA

Further genes annotated to more specific terms (1):
BORCS5
